acyltransferases
Homo sapiens, Harmonizome dataset GeneRIF Biological Term Annotations

Set type: biological term
Association: gene-biological term associations from literature-supported statements describing functions of genes
Measurement: association by literature curation

Genes (9):
- CPT2 (carnitine palmitoyltransferase 2)
- ZDHHC6 (zDHHC palmitoyltransferase 6)
- ZDHHC13 (zDHHC palmitoyltransferase 13)
- CRAT (carnitine O-acetyltransferase)
- ZDHHC17 (zDHHC palmitoyltransferase 17)
- CPT1A (carnitine palmitoyltransferase 1A)
- CROT (carnitine O-octanoyltransferase)
- ZDHHC5 (zDHHC palmitoyltransferase 5)
- ZDHHC8 (zDHHC palmitoyltransferase 8)
